# oocyte/zygote/embryo maturation arrest 24

Organism: Homo sapiens
Source: Rat Genome Database disease ontology annotations
Evidence codes: IAGP association of genotype and phenotype

An oocyte/zygote/embryo maturation arrest that is characterized by female infertility due to preimplantation embryo maturation arrest and that has material basis in homozygous mutation in the TUBA1C gene on chromosome 12q13.12.

Genes annotated directly (1):
- TUBA1C (tubulin alpha 1c): IAGP from ClinVar; IAGP from OMIM

Identifier: DOID:0061326
Synonyms: OZEMA24
Parent terms: is a autosomal recessive disease; is a oocyte/zygote/embryo maturation arrest; is a Female Infertility
